chr20
Homo sapiens, Enrichr library Chromosome Location hg19

Set type: genes lying in a chromosome band
Resource: http://hgdownload.cse.ucsc.edu/downloads.html

Genes (756):
AAR2, ABALON, ABHD12, ABHD16B, ACOT8, ACSS1, ACSS2, ACTL10, ACTR5, ADA, ADAM33, ADIG, ADISSP, ADNP, ADNP-AS1, ADRA1D, ADRM1, AHCY, ANGPT4, ANKEF1, ANKRD60, AP5S1, APCDD1L, APCDD1L-DT, APMAP,
ARFGAP1, ARFGEF2, ARFRP1, ARHGAP40, ASIP, ASXL1, ATP5F1E, ATP9A, ATRN, AURKA, AVP, B4GALT5, BANF2, BCAS1, BCAS4, BCL2L1, BFSP1, BHLHE23, BIRC7, BLCAP, BMP2, BMP7, BMP7-AS1, BPI, BPIFA1,
BPIFA2, BPIFA3, BPIFA4P, BPIFB1, BPIFB2, BPIFB3, BPIFB4, BPIFB6, BTBD3, C20orf141, C20orf144, C20orf173, C20orf202, C20orf203, C20orf204, C20orf96, CABLES2, CASC20, CASS4, CBFA2T2, CBLN4, CCM2L, CCN5, CD40, CD93,
CDC25B, CDH22, CDH26, CDH4, CDK5RAP1, CDS2, CEBPB, CEBPB-AS1, CENPB, CEP250, CFAP61, CHD6, CHGB, CHMP4B, CHRNA4, CIMIP1, CNBD2, COL20A1, COL9A3, COMMD7, COX4I2, CPNE1, CPXM1, CRLS1, CRMA,
CRNKL1, CSE1L, CSE1L-DT, CSNK2A1, CST1, CST11, CST13P, CST2, CST3, CST4, CST5, CST7, CST8, CST9, CST9L, CSTF1, CSTL1, CTCFL, CTNNBL1, CTSA, CTSZ, CYP24A1, DBNDD2, DDRGK1, DDX27,
DEFB115, DEFB116, DEFB118, DEFB119, DEFB121, DEFB122, DEFB123, DEFB124, DEFB125, DEFB126, DEFB127, DEFB128, DEFB129, DEFB132, DHX35, DIDO1, DLGAP4, DLGAP4-AS1, DNAAF9, DNAJC5, DNMT3B, DNTTIP1, DOK5, DPH3P1, DPM1,
DSN1, DSTN, DTD1, DUSP15, DYNLRB1, DZANK1, E2F1, EBF4, EDEM2, EDN3, EEF1A2, EIF2S2, EIF6, ELMO2, EMILIN3, ENTPD6, EPB41L1, EPPIN, EPPIN-WFDC6, ERGIC3, ESF1, EYA2, FAM110A, FAM182A, FAM182B,
FAM209A, FAM209B, FAM217B, FAM242A, FASTKD5, FER1L4, FERMT1, FITM2, FKBP1A, FKBP1A-SDCBP2, FLJ16779, FLRT3, FNDC11, FOXA2, FOXS1, FRG1BP, FRG1DP, GATA5, GCNT7, GDAP1L1, GDF5, GFRA4, GGT7, GGTLC1, GHRH,
GID8, GINS1, GMEB2, GNAS, GNAS-AS1, GNRH2, GPCPD1, GSS, GTSF1L, GZF1, HAO1, HAR1A, HAR1B, HCK, HELZ2, HM13, HM13-AS1, HMGB3P1, HNF4A, HNF4A-AS1, HRH3, HSPA12B, ID1, IDH3B, IFT52,
INSM1, ISM1, ISM1-AS1, ITCH, ITPA, JAG1, JPH2, KAT14, KCNB1, KCNG1, KCNK15, KCNK15-AS1, KCNQ2, KCNS1, KIAA1755, KIF16B, KIF3B, KIZ, KIZ-AS1, L3MBTL1, LAMA5, LAMA5-AS1, LAMP5, LAMP5-AS1, LBP,
LIME1, LINC00028, LINC00029, LINC00261, LINC00489, LINC00494, LINC00652, LINC00654, LINC00656, LINC00658, LINC00659, LINC00687, LINC00851, LINC01056, LINC01260, LINC01270, LINC01271, LINC01273, LINC01370, LINC01427, LINC01428, LINC01429, LINC01430, LINC01431, LINC01432,
LINC01433, LINC01440, LINC01441, LINC01522, LINC01523, LINC01524, LINC01597, LINC01620, LINC01706, LINC01711, LINC01716, LINC01718, LINC01721, LINC01722, LINC01723, LINC01726, LINC01727, LINC01728, LINC01729, LINC01730, LINC01733, LINC01734, LINC01749, LINC01751, LINC01752,
LKAAEAR1, LNCNEF, LOC100128988, LOC100130264, LOC100130587, LOC100131496, LOC100134868, LOC100270804, LOC100287792, LOC100289473, LOC100506175, LOC100506384, LOC101926889, LOC101926935, LOC101927159, LOC101927377, LOC101927770, LOC101927932, LOC101928048, LOC101929371, LOC101929413, LOC101929526, LOC101929698, LOC102606466, LOC105372493,
LOC105372582, LOC105372653, LOC105372672, LOC105372695, LOC105379511, LOC149684, LOC149950, LOC284788, LOC284798, LOC339593, LOC388780, LOC613266, LOC643406, LOC727993, LOC729296, LPIN3, LRRN4, LSM14B, LZTS3, MACROD2, MACROD2-AS1, MACROD2-IT1, MAFB, MANBAL, MAP1LC3A,
MAPRE1, MATN4, MAVS, MC3R, MCM8, MCM8-AS1, MGME1, MHENCR, MIMS2, MIR1-1, MIR1-1HG, MIR103A2, MIR103B2, MIR124-3, MIR1257, MIR1289-1, MIR1292, MIR1302-5, MIR133A2, MIR1825, MIR1914, MIR296, MIR298, MIR3192, MIR3193,
MIR3194, MIR3195, MIR3196, MIR3616, MIR3617, MIR3646, MIR4325, MIR4326, MIR4532, MIR4533, MIR4755, MIR4756, MIR4758, MIR499A, MIR499B, MIR548AG2, MIR548O2, MIR644A, MIR645, MIR646, MIR646HG, MIR647, MIR663A, MIR663AHG, MIR6812,
MIR6813, MIR6869, MIR6870, MIR6871, MIR7641-2, MIR8062, MIR941-1, MIR941-2, MIR941-3, MIR941-4, MIR941-5, MKKS, MKRN7P, MLLT10P1, MMP24, MMP24OS, MMP9, MOCS3, MRGBP, MROH8, MRPS26, MTCL2, MTG2, MTRNR2L3, MYBL2,
MYH7B, MYL9, MYLK2, MYT1, NAA20, NANP, NAPB, NCOA3, NCOA5, NCOA6, NCOR1P1, NDRG3, NDUFAF5, NECAB3, NELFCD, NEURL2, NFATC2, NFS1, NINL, NKAIN4, NKILA, NKX2-2, NKX2-4, NNAT, NOL4L,
NOP56, NORAD, NPBWR2, NPEPL1, NRSN2, NRSN2-AS1, NSFL1C, NTSR1, NXT1, OCSTAMP, OGFR, OGFR-AS1, OPRL1, OSBPL2, OSER1, OSER1-DT, OTOR, OVOL2, OXT, PABPC1L, PAK5, PANK2, PARD6B, PAX1, PCED1A,
PCIF1, PCK1, PCMTD2, PCNA, PCNA-AS1, PCSK2, PDRG1, PDYN, PEDS1, PEDS1-UBE2V1, PELATON, PET117, PFDN4, PHACTR3, PHF20, PI3, PIGT, PIGU, PKIG, PLAGL2, PLCB1, PLCB1-IT1, PLCB4, PLCG1, PLCG1-AS1,
PLTP, PMEPA1, POFUT1, POLR3F, PPDPF, PPP1R16B, PPP1R3D, PPP4R1L, PRELID3B, PREX1, PRND, PRNP, PRNT, PROCR, PROKR2, PRPF6, PSMA7, PSMF1, PTGIS, PTK6, PTPN1, PTPRA, PTPRT, PXMP4, PYGB,
R3HDML, RAB22A, RAB5IF, RAD21L1, RAE1, RALGAPA2, RALGAPB, RALY, RALY-AS1, RASSF2, RBBP8NL, RBBP9, RBCK1, RBL1, RBM12, RBM38, RBM39, RBPJL, REM1, RGS19, RIMS4, RIN2, RIPOR3, RNF114, RNF24,
ROMO1, RPN2, RPRD1B, RPS21, RRBP1, RSPO4, RTEL1, RTEL1-TNFRSF6B, RTF2, SACK1C, SACK1C-AS1, SACK1D, SALL4, SAMD10, SAMHD1, SCAND1, SCP2D1, SCP2D1-AS1, SCRT2, SDC4, SDCBP2, SDCBP2-AS1, SEC23B, SEL1L2, SEMG1,
SEMG2, SEPTIN14P20, SERINC3, SGK2, SHLD1, SIGLEC1, SIRPA, SIRPB1, SIRPB2, SIRPD, SIRPG, SIRPG-AS1, SLA2, SLC12A5, SLC13A3, SLC17A9, SLC23A2, SLC24A3, SLC2A10, SLC2A4RG, SLC32A1, SLC35H1, SLC4A11, SLC52A3, SLC9A8,
SLCO4A1, SLCO4A1-AS1, SLMO2-ATP5E, SLPI, SLX4IP, SMIM26, SMOX, SNAI1, SNAP25, SNAP25-AS1, SNHG11, SNHG17, SNORA117, SNORA51, SNORA60, SNORA71A, SNORA71B, SNORA71C, SNORA71D, SNORA71E, SNORD110, SNORD119, SNORD12, SNORD12B, SNORD12C,
SNORD154, SNORD17, SNORD56, SNORD57, SNORD86, SNPH, SNRPB, SNRPB2, SNTA1, SNX21, SNX5, SOX12, SOX18, SPAG4, SPATA2, SPATA25, SPEF1, SPINT3, SPINT4, SPO11, SPTLC3, SRC, SRMS, SRSF6, SRXN1,
SS18L1, SSTR4, STAU1, STK35, STK4, STK4-DT, STMN3, STX16, STX16-NPEPL1, SULF2, SUMO1P1, SUN5, SYCP2, SYNDIG1, SYS1, SYS1-DBNDD2, TAF4, TASP1, TBC1D20, TCEA2, TCF15, TCFL5, TFAP2C, TGIF2, TGIF2-RAB5IF,
TGM2, TGM3, TGM6, THBD, TLDC2, TM9SF4, TMC2, TMEM230, TMEM239, TMEM74B, TMX4, TNFRSF6B, TNNC2, TOMM34, TOP1, TOX2, TP53INP2, TP53RK, TP53TG5, TPD52L2, TPX2, TRERNA1, TRIB3, TRMT6, TRPC4AP,
TSHZ2, TSPYL3, TTI1, TTLL9, TTPAL, TUBB1, UBE2C, UBE2V1, UBOX5, UBOX5-AS1, UCKL1, UCKL1-AS1, UQCC1, VAPB, VPS16, VSTM2L, VSX1, WFDC10A, WFDC10B, WFDC11, WFDC12, WFDC13, WFDC2, WFDC3, WFDC5,
WFDC6, WFDC8, WFDC9, XKR7, XRN2, YTHDF1, YWHAB, ZBP1, ZBTB46, ZBTB46-AS1, ZCCHC3, ZFAS1, ZFP64, ZGPAT, ZHX3, ZMYND8, ZNF133, ZNF217, ZNF334, ZNF335, ZNF337, ZNF337-AS1, ZNF341, ZNF341-AS1, ZNF343,
ZNF512B, ZNF663P, ZNF831, ZNFX1, ZSWIM1, ZSWIM3
